# bone development disease

Organism: Homo sapiens
Source: Rat Genome Database disease ontology annotations
Further genes annotated only to more specific terms: 1464
Evidence codes: EXP inferred from experiment; IAGP association of genotype and phenotype; ISO sequence orthology; ISS sequence or structural similarity

A bone disease that results in abnormal growth and development located in bone or located in cartilage.

Genes annotated directly (32):
- ITGB1BP1 (integrin subunit beta 1 binding protein 1): EXP from CTD PMID:17567669
- DLX5 (distal-less homeobox 5): EXP from CTD PMID:10433909
- GLB1 (galactosidase beta 1): EXP from CTD PMID:7586649
- TGFB2 (transforming growth factor beta 2): EXP from CTD PMID:9217007
- KIF3A (kinesin family member 3A): EXP from CTD PMID:17698054
- NIPBL (NIPBL cohesin loading factor): EXP from CTD PMID:19763162
- TRPS1 (transcriptional repressor GATA binding 1): EXP from CTD PMID:19759027
- SLC34A1 (solute carrier family 34 member 1): EXP from CTD PMID:9560283
- NPR2 (natriuretic peptide receptor 2): ISS from MouseDO
- PCSK5 (proprotein convertase subtilisin/kexin type 5): EXP from CTD PMID:18519639
- CHRNG (cholinergic receptor nicotinic gamma subunit): EXP from CTD PMID:16826531
- RPS6KA3 (ribosomal protein S6 kinase A3): EXP from CTD PMID:8955270
- SLC26A2 (solute carrier family 26 member 2): EXP from CTD PMID:18925670
- NANS (N-acetylneuraminate synthase): EXP from CTD PMID:27213289
- ZIC3 (Zic family zinc finger 3): EXP from CTD PMID:17127413
- ABL1 (ABL proto-oncogene 1, non-receptor tyrosine kinase): EXP from CTD PMID:28288113
- IFT80 (intraflagellar transport 80): EXP from CTD PMID:17468754
- AFF4 (ALF transcription elongation factor 4): EXP from CTD PMID:25730767
- FLNB (filamin B): IAGP PMID:14991055; IAGP PMID:15994868
- ANK1 (ankyrin 1): EXP from CTD PMID:18728347
- IGF2 (insulin like growth factor 2): EXP from CTD PMID:9349812
- TP53 (tumor protein p53): ISO from CTD PMID:9493073
- TNFRSF11A (TNF receptor superfamily member 11a): IAGP PMID:10615125
- MIR17HG (miR-17-92a-1 cluster host gene): EXP from CTD PMID:21892160
- TMCO1 (transmembrane and coiled-coil domains 1): EXP from CTD PMID:20018682
- CBFB (core-binding factor subunit beta): EXP from CTD PMID:17022082
- CHUK (component of inhibitor of nuclear factor kappa B kinase complex): EXP from CTD PMID:10346820
- SH3PXD2B (SH3 and PX domains 2B): EXP from CTD PMID:19669234
- NPPC (natriuretic peptide C): EXP from CTD PMID:17676597
- BMPR1B (bone morphogenetic protein receptor type 1B): EXP from CTD PMID:15805157
- CSF1R (colony stimulating factor 1 receptor): ISO PMID:30249809
- HOXD11 (homeobox D11): EXP from CTD PMID:7925020

Identifier: DOID:0080006
Synonyms: bone dysplasia; bone dysplasias; developmental bone disease; developmental bone diseases
Parent terms: is a bone disease; is a Developmental Disease
Child terms with annotated genes: Marshall-Smith syndrome (1); developmental dysplasia of the hip (101); kyphomelic dysplasia (1); craniolenticulosutural dysplasia (3); Miura type epiphyseal chondrodysplasia (1); STAD syndrome (1); FICUS syndrome (1); Elsahy-Waters syndrome (1); vitamin D-dependent rickets (4); mandibuloacral dysplasia (3); split hand-foot malformation (11); Fuhrmann syndrome (1); camptodactyly-tall stature-scoliosis-hearing loss syndrome (1); Lenz-Majewski hyperostotic dwarfism (1); Malan syndrome (1); SHOX-related short stature (1); clubfoot (143); Proteus syndrome (2); Marfan syndrome (100); KBG syndrome (6); dysostosis (451); osteochondrodysplasia (381); nevoid basal cell carcinoma syndrome (14); Gorham's disease (1); Roifman-Chitayat Syndrome (2); Spondyloepimetaphyseal Dysplasia, Aggrecan Type (1); Platybasia (2); Acro-Osteolysis (11); Funnel Chest (131); RHIZOMELIC DYSPLASIA, AIN-NAZ TYPE (1); BOUDIN-MORTIER SYNDROME (1); Osteofibrous Dysplasia (1); Short Stature, Brachydactyly, Intellectual Developmental Disability, and Seizures (1); micromelia (6); RHIZOMELIC LIMB SHORTENING WITH DYSMORPHIC FEATURES (1); Verheij Syndrome (1); Pectus Carinatum (86); Short Stature, Facial Dysmorphism, and Skeletal Anomalies with or without Cardiac Anomalies (2); Skeletal Dysplasia And Progressive Central Nervous System Degeneration, Lethal (1); APLASIA/HYPOPLASIA INVOLVING BONES OF THE LOWER LIMBS (3); NEURODEVELOPMENTAL DISORDER WITH DYSMORPHIC FACIES AND ISCHIOPUBIC HYPOPLASIA (1); Disproportionate Tall Stature (17); Gigantism (12); Neurodevelopmental Disorder with Craniofacial Dysmorphism and Skeletal Defects (1); Bent Bone Dysplasia Syndrome (3); EVEN-PLUS SYNDROME (1); CHOPS Syndrome (1); Dwarfism (858); Santos Syndrome (1); Short Stature, Auditory Canal Atresia, Mandibular Hypoplasia, Skeletal Abnormalities (1); Gracile Bone Dysplasia (1); Shwachman-Diamond Syndrome 2 (1); PELGER-HUET ANOMALY WITH MILD SKELETAL ANOMALIES (1)
